microRNA set: PDK2
Species: Homo sapiens
Database: miEAA, NPInter mature

microRNAs (5):
- hsa-miR-3177-3p
- hsa-miR-423-3p
- hsa-miR-764
- hsa-miR-25-3p
- hsa-miR-3184-5p
